InterPro Predicted Protein Domain Annotations
Organism: Homo sapiens
Source: Harmonizome
Protein domains predicted for gene products based on sequence similarity to known domain signatures

## P2X2 purinoceptor
Genes: P2RX2

## DNA (cytosine-5)-methyltransferase 1, replication foci domain
Genes: DNMT1

## AIG2-like
Genes: GGACT

## Telomere length regulation protein, conserved domain
Genes: TELO2

## Interleukin-8
Genes: CXCL8

## tRNA (cytidine(32)/guanosine(34)-2-O)-methyltransferase, Trm7
Genes: FTSJ1

## Hepatocyte growth factor-regulated tyrosine kinase substrate, helical domain
Genes: HGS

## Luc7-related
Genes: LUC7L, LUC7L2, LUC7L3

## DNA-directed RNA polymerase, subunit RPB6
Genes: POLR2F

## Rad21/Rec8-like protein, N-terminal
Genes: RAD21, RAD21L1, REC8

## MDN2-binding protein, C-terminal domain
Genes: MTBP

## Prion protein
Genes: PRNP

## SCL-interrupting locus protein
Genes: STIL

## Folylpolyglutamate synthetase
Genes: FPGS

## Interleukin-16
Genes: IL16

## Coproporphyrinogen III oxidase, aerobic
Genes: CPOX

## Transcription factor COE
Genes: EBF1, EBF2, EBF3, EBF4

## Mediator complex, subunit Med24, N-terminal
Genes: MED24

## Tetrapyrrole biosynthesis, 5-aminolevulinic acid synthase
Genes: ALAS1, ALAS2

## Natriuretic peptide, C type
Genes: NPPC

## Microfibril-associated glycoprotein
Genes: MFAP2, MFAP5

## Multidrug resistance-associated protein 7
Genes: ABCC10

## Histidine-tRNA ligase
Genes: HARS1, HARS2

## 5'-Nucleotidase, conserved site
Genes: NT5E

## Clavesin-1
Genes: CLVS1

## Alpha T-catenin
Genes: CTNNA3

## Apoptosis regulator, Bcl-W
Genes: BCL2L2

## NADH:ubiquinone/plastoquinone oxidoreductase, chain 3
Genes: MT-ND3

## Tumour necrosis factor receptor 16
Genes: NGFR

## GPCR, family 2, CD97 antigen
Genes: ADGRE2, ADGRE5

